# nucleoside salvage

Organism: Sus scrofa
Source: Gene Ontology annotations
Aspect: biological process
Evidence codes: IEA electronic annotation

Any process which produces a nucleotide, a nucleobase linked to either beta-D-ribofuranose (ribonucleoside) or 2-deoxy-beta-D-ribofuranose (a deoxyribonucleotide), from derivatives of it without de novo synthesis.

Genes annotated directly (3):
- QNG1 (Q-nucleotide N-glycosylase 1): involved in, IEA
- DCTD (dCMP deaminase): involved in, IEA
- DNPH1 (2'-deoxynucleoside 5'-phosphate N-hydrolase 1): involved in, IEA

Further genes annotated to more specific terms (4):
ADK, HPRT1, PGM2, PRTFDC1

Identifier: GO:0043174
Parent terms: is a nucleoside biosynthetic process; is a metabolic compound salvage
Child terms with annotated genes: purine ribonucleoside salvage (4)
